Gene list: PMC4516463 F1
Species: Homo sapiens
Database: Enrichr library PFOCR Pathways 2023
Study: PMC4516463
Set type: genes read from a pathway figure of a published paper
Resource: https://pfocr.wikipathways.org/

Genes (9):
- MTOR (mechanistic target of rapamycin kinase)
- SMAD3 (SMAD family member 3)
- IGF1 (insulin like growth factor 1)
- IRS1 (insulin receptor substrate 1)
- SMAD2 (SMAD family member 2)
- BCL3 (BCL3 transcription coactivator)
- BAX (BCL2 associated X, apoptosis regulator)
- C2 (complement C2)
- ENDOG (endonuclease G)
